# ZNF23 (zinc finger protein 23)

Organism: Homo sapiens
Source: TFLink, small- and large-scale evidence

Targets (15):
ASS1, SYT5, RPH3AL, ITGAL, STUM, RAB37, GINS3, DRC4, CUEDC1, LIG1, DNM2, PNPLA6, RFX1, STAT6, CEACAM19
